Relations of Homo sapiens ANKRD23 in MSigDB transcription factor motif sets, through Pathway Commons

ANKRD23 has its expression controlled by MEF2A; TBP; TCF3.